Organism: Homo sapiens
Source: Enrichr library Rare Diseases GeneRIF ARCHS4 Predictions
Set type: genes associated with a disease
Resource: https://www.ncbi.nlm.nih.gov/gene/about-generif

Genes (200):
CHPF ADD1 DOCK4 SASH1 RAB35 FAM168A POFUT2 RUSC2 OGFR LAMB2 PXDC1 CLIP2 CYFIP1 ARHGEF11 NAGLU ARHGEF10L WDFY3 CKAP4 GAA TTYH3 SEPTIN9 SLC4A2 EXOC7 TMEM63B TRIO
CTIF TAOK2 CENPB GANAB LAMP1 NIBAN2 CIC LSS MAP7D1 SIRPA SDF4 SMG5 SH3PXD2A SBF1 PHF2 TMEM184B ATN1 NOMO1 CHMP4B RAB11FIP5 MTSS2 BAG6 NOMO2 LRP1 NUMA1
PPP6R2 DCTN1 PRKACA ARHGAP35 SPAG9 CUEDC1 FBXL19 PTPRS GBF1 SKI NCOR2 MTCL2 SCAF1 NOP9 MGRN1 MGAT1 ISY1-RAB43 ECE1 DAB2IP ADAM9 TIMP2 CLPTM1 FNDC3B CLCN7 NCKAP5L
RRBP1 PPP1R12C PFKFB3 CDC42BPB TMEM127 TBC1D9B NUCB1 SBNO2 BCAR1 APLP2 PLXND1 TRIP12 B4GALT5 AFF4 GPC1 IGF2R MACF1 PRRC2B DENND5A ANKRD52 ZC3H7B MAP4K4 SRC NACC2 PHRF1
PSAP PICALM INPPL1 MPRIP APP PLOD1 SCARB2 GAK VIM DYNC1H1 HDLBP DNAJC5 SPSB1 GRINA RALGDS UPF1 ARFGAP1 SLC16A3 MYH9 UBR4 PNPLA6 PIP5K1C MRC2 PTPN23 PPARD
PHC2 ATRN MMP14 SEC16A SLC39A13 ERF MAP4 MINK1 GNB1 ARHGEF2 ARHGEF17 NFE2L1 SUPT6H TLN1 RAPGEF1 DAPK3 AGAP3 CHPF2 ZDHHC5 CD81 GPR107 FAM168B GNAI2 ACTN1 AP3D1
TFE3 MAN1B1 STRN4 H6PD SH3PXD2B NOTCH2 FURIN MLLT1 GTF3C1 CDC50A MOGS FKBP10 PPP1R9B MEGF8 MYO9B SPTAN1 GNS ARHGAP21 FAM20C ARHGAP31 ZSWIM8 AKT1 ANAPC2 SPTBN1 ATXN7L3
PRRC2A RP11-958N24.1 KDM5C ABR SLC12A4 FLNA DVL3 COL18A1 TNS3 RGL1 MAPKAPK2 ARL8A GALNT2 PLXNB2 PLEKHM2 RIPOR1 ZMIZ1 ABL1 SELENON SLC39A7 CD276 PLXNA1 SEC61A1 LASP1 NDST1

Gene list: Hydrocephalus
